# resistance to chemicals: increased (benzo[a]pyrene)

Organism: Saccharomyces cerevisiae S288C
Source: Saccharomyces Genome Database phenotype annotations

Genes whose perturbation gives this phenotype (302):
- POT1: null, homozygous diploid, systematic mutation set PMID:23403841
- YGL114W: null, homozygous diploid, systematic mutation set PMID:23403841
- HUR1: null, homozygous diploid, systematic mutation set PMID:23403841
- ITT1: null, homozygous diploid, systematic mutation set PMID:23403841
- LEU4: null, homozygous diploid, systematic mutation set PMID:23403841
- MRPL40 (mitochondrial 54S ribosomal protein uL24m MRPL40): null, homozygous diploid, systematic mutation set PMID:23403841
- YBL083C: null, homozygous diploid, systematic mutation set PMID:23403841
- YMR114C: null, homozygous diploid, systematic mutation set PMID:23403841
- VHS3: null, homozygous diploid, systematic mutation set PMID:23403841
- MET1: null, homozygous diploid, systematic mutation set PMID:23403841
- YLR334C: null, homozygous diploid, systematic mutation set PMID:23403841
- JNM1: null, homozygous diploid, systematic mutation set PMID:23403841
- YOL162W: null, homozygous diploid, systematic mutation set PMID:23403841
- COA4: null, homozygous diploid, systematic mutation set PMID:23403841
- YBR027C: null, homozygous diploid, systematic mutation set PMID:23403841
- IRE1: null, homozygous diploid, systematic mutation set PMID:23403841
- MPF1: null, homozygous diploid, systematic mutation set PMID:23403841
- YCT1: null, homozygous diploid, systematic mutation set PMID:23403841
- RDL1: null, homozygous diploid, systematic mutation set PMID:23403841
- PCL8: null, homozygous diploid, systematic mutation set PMID:23403841
- MET28: null, homozygous diploid, systematic mutation set PMID:23403841
- PMT3: null, homozygous diploid, systematic mutation set PMID:23403841
- LYP1: null, homozygous diploid, systematic mutation set PMID:23403841
- MSS51: null, homozygous diploid, systematic mutation set PMID:23403841
- IKS1: null, homozygous diploid, systematic mutation set PMID:23403841
- YFL040W: null, homozygous diploid, systematic mutation set PMID:23403841
- ETR1 (enoyl-): null, homozygous diploid, systematic mutation set PMID:23403841
- YPR063C: null, homozygous diploid, systematic mutation set PMID:23403841
- YNL140C: null, homozygous diploid, systematic mutation set PMID:23403841
- URH1: null, homozygous diploid, systematic mutation set PMID:23403841
- YPQ2: null, homozygous diploid, systematic mutation set PMID:23403841
- LOT5: null, homozygous diploid, systematic mutation set PMID:23403841
- WTM1: null, homozygous diploid, systematic mutation set PMID:23403841
- CAF20: null, homozygous diploid, systematic mutation set PMID:23403841
- KCC4 (serine/threonine protein kinase): null, homozygous diploid, systematic mutation set PMID:23403841
- SPP1: null, homozygous diploid, systematic mutation set PMID:23403841
- BGL2: null, homozygous diploid, systematic mutation set PMID:23403841
- HRQ1: null, homozygous diploid, systematic mutation set PMID:23403841
- RPL38: null, homozygous diploid, systematic mutation set PMID:23403841
- BUD9: null, homozygous diploid, systematic mutation set PMID:23403841
- YKU70: null, homozygous diploid, systematic mutation set PMID:23403841
- RNP1: null, homozygous diploid, systematic mutation set PMID:23403841
- MRPS9: null, homozygous diploid, systematic mutation set PMID:23403841
- FLR1: null, homozygous diploid, systematic mutation set PMID:23403841
- MAK3 (peptide alpha-N-acetyltransferase MAK3): null, homozygous diploid, systematic mutation set PMID:23403841
- RRT5: null, homozygous diploid, systematic mutation set PMID:23403841
- TSA1: null, homozygous diploid, systematic mutation set PMID:23403841
- RPE1: null, homozygous diploid, systematic mutation set PMID:23403841
- CCC1: null, homozygous diploid, systematic mutation set PMID:23403841
- AIM22: null, homozygous diploid, systematic mutation set PMID:23403841
- YPR170C: null, homozygous diploid, systematic mutation set PMID:23403841
- YML119W: null, homozygous diploid, systematic mutation set PMID:23403841
- BTS1: null, homozygous diploid, systematic mutation set PMID:23403841
- ART5: null, homozygous diploid, systematic mutation set PMID:23403841
- RPN14: null, homozygous diploid, systematic mutation set PMID:23403841
- TPO5: null, homozygous diploid, systematic mutation set PMID:23403841
- CST6: null, homozygous diploid, systematic mutation set PMID:23403841
- ATG7: null, homozygous diploid, systematic mutation set PMID:23403841
- SUT1 (Sut1p): null, homozygous diploid, systematic mutation set PMID:23403841
- SDD1: null, homozygous diploid, systematic mutation set PMID:23403841
- YPR039W: null, homozygous diploid, systematic mutation set PMID:23403841
- RGA2: null, homozygous diploid, systematic mutation set PMID:23403841
- RQC2: null, homozygous diploid, systematic mutation set PMID:23403841
- APJ1: null, homozygous diploid, systematic mutation set PMID:23403841
- DUG1: null, homozygous diploid, systematic mutation set PMID:23403841
- FSH3: null, homozygous diploid, systematic mutation set PMID:23403841
- FCY21: null, homozygous diploid, systematic mutation set PMID:23403841
- MGA2 (Mga2p): null, homozygous diploid, systematic mutation set PMID:23403841
- YGL042C: null, homozygous diploid, systematic mutation set PMID:23403841
- TMS1: null, homozygous diploid, systematic mutation set PMID:23403841
- UMP1: null, homozygous diploid, systematic mutation set PMID:23403841
- CFD1: null, homozygous diploid, systematic mutation set PMID:23403841
- SKG1: null, homozygous diploid, systematic mutation set PMID:23403841
- PNT1 (Pnt1p): null, homozygous diploid, systematic mutation set PMID:23403841
- MRPL39: null, homozygous diploid, systematic mutation set PMID:23403841
- COS1: null, homozygous diploid, systematic mutation set PMID:23403841
- HNT3: null, homozygous diploid, systematic mutation set PMID:23403841
- MIX23: null, homozygous diploid, systematic mutation set PMID:23403841
- SIL1: null, homozygous diploid, systematic mutation set PMID:23403841
- TMT1: null, homozygous diploid, systematic mutation set PMID:23403841
- YFL015C: null, homozygous diploid, systematic mutation set PMID:23403841
- COQ4: null, homozygous diploid, systematic mutation set PMID:23403841
- AAT1: null, homozygous diploid, systematic mutation set PMID:23403841
- CHP1: null, homozygous diploid, systematic mutation set PMID:23403841
- COS6: null, homozygous diploid, systematic mutation set PMID:23403841
- YCR101C: null, homozygous diploid, systematic mutation set PMID:23403841
- TSA2 (thioredoxin peroxidase TSA2): null, homozygous diploid, systematic mutation set PMID:23403841
- YHI9: null, homozygous diploid, systematic mutation set PMID:23403841
- ICE2: null, homozygous diploid, systematic mutation set PMID:23403841
- YPR012W: null, homozygous diploid, systematic mutation set PMID:23403841
- SLM2: null, homozygous diploid, systematic mutation set PMID:23403841
- YOL118C (uncharacterized protein): null, homozygous diploid, systematic mutation set PMID:23403841
- YOX1: null, homozygous diploid, systematic mutation set PMID:23403841
- CSN9: null, homozygous diploid, systematic mutation set PMID:23403841
- DIT1: null, homozygous diploid, systematic mutation set PMID:23403841
- SAS5: null, homozygous diploid, systematic mutation set PMID:23403841
- SGF29: null, homozygous diploid, systematic mutation set PMID:23403841
- TPK2: null, homozygous diploid, systematic mutation set PMID:23403841
- NCS2: null, homozygous diploid, systematic mutation set PMID:23403841
- RPL33B: null, homozygous diploid, systematic mutation set PMID:23403841
- YLR177W: null, homozygous diploid, systematic mutation set PMID:23403841
- SWI5 (DNA-binding transcription factor SWI5): null, homozygous diploid, systematic mutation set PMID:23403841
- ASI1: null, homozygous diploid, systematic mutation set PMID:23403841
- MBF1: null, homozygous diploid, systematic mutation set PMID:23403841
- PEX19: null, homozygous diploid, systematic mutation set PMID:23403841
- BEM4: null, homozygous diploid, systematic mutation set PMID:23403841
- RNR3 (ribonucleotide-diphosphate reductase subunit RNR3): null, homozygous diploid, systematic mutation set PMID:23403841
- LSM7: null, homozygous diploid, systematic mutation set PMID:23403841
- YDR124W: null, homozygous diploid, systematic mutation set PMID:23403841
- YKR041W: null, homozygous diploid, systematic mutation set PMID:23403841
- ISC10: null, homozygous diploid, systematic mutation set PMID:23403841
- YLR126C: null, homozygous diploid, systematic mutation set PMID:23403841
- YLR036C: null, homozygous diploid, systematic mutation set PMID:23403841
- MGR3: null, homozygous diploid, systematic mutation set PMID:23403841
- YAP1: null, homozygous diploid, systematic mutation set PMID:23403841
- YPR196W: null, homozygous diploid, systematic mutation set PMID:23403841
- TPO1: null, homozygous diploid, systematic mutation set PMID:23403841
- YKR032W: null, homozygous diploid, systematic mutation set PMID:23403841
- ENV7: null, homozygous diploid, systematic mutation set PMID:23403841
- EMC6: null, homozygous diploid, systematic mutation set PMID:23403841
- THI2: null, homozygous diploid, systematic mutation set PMID:23403841
- MSH6: null, homozygous diploid, systematic mutation set PMID:23403841
- ILM1: null, homozygous diploid, systematic mutation set PMID:23403841
- PBA1: null, homozygous diploid, systematic mutation set PMID:23403841
- MET32: null, homozygous diploid, systematic mutation set PMID:23403841
- TMH18: null, homozygous diploid, systematic mutation set PMID:23403841
- SPO77 (Spo77p): null, homozygous diploid, systematic mutation set PMID:23403841
- YBL065W: null, homozygous diploid, systematic mutation set PMID:23403841
- YNL089C: null, homozygous diploid, systematic mutation set PMID:23403841
- CUE4: null, homozygous diploid, systematic mutation set PMID:23403841
- OSH2: null, homozygous diploid, systematic mutation set PMID:23403841
- YGL138C: null, homozygous diploid, systematic mutation set PMID:23403841
- TUM1: null, homozygous diploid, systematic mutation set PMID:23403841
- YNL108C: null, homozygous diploid, systematic mutation set PMID:23403841
- ACO2: null, homozygous diploid, systematic mutation set PMID:23403841
- ARA1: null, homozygous diploid, systematic mutation set PMID:23403841
- TAZ1: null, homozygous diploid, systematic mutation set PMID:23403841
- NAB6: null, homozygous diploid, systematic mutation set PMID:23403841
- AIR2: null, homozygous diploid, systematic mutation set PMID:23403841
- JLP2: null, homozygous diploid, systematic mutation set PMID:23403841
- STR2: null, homozygous diploid, systematic mutation set PMID:23403841
- YPR096C: null, homozygous diploid, systematic mutation set PMID:23403841
- GTB1: null, homozygous diploid, systematic mutation set PMID:23403841
- ASF2: null, homozygous diploid, systematic mutation set PMID:23403841
- OPY1: null, homozygous diploid, systematic mutation set PMID:23403841
- SNF1: null, homozygous diploid, systematic mutation set PMID:23403841
- AFR1: null, homozygous diploid, systematic mutation set PMID:23403841
- AIM23: null, homozygous diploid, systematic mutation set PMID:23403841
- SPO16: null, homozygous diploid, systematic mutation set PMID:23403841
- STV1: null, homozygous diploid, systematic mutation set PMID:23403841
- PST2 (flavodoxin-like fold family protein): null, homozygous diploid, systematic mutation set PMID:23403841
- YOL160W: null, homozygous diploid, systematic mutation set PMID:23403841
- HAT2: null, homozygous diploid, systematic mutation set PMID:23403841
- KIN1: null, homozygous diploid, systematic mutation set PMID:23403841
- FDC1: null, homozygous diploid, systematic mutation set PMID:23403841
- PDX3: null, homozygous diploid, systematic mutation set PMID:23403841
- RPL13A (60S ribosomal protein eL13 RPL13A): null, homozygous diploid, systematic mutation set PMID:23403841
- PUS2: null, homozygous diploid, systematic mutation set PMID:23403841
- DDI1 (Ddi1p): null, homozygous diploid, systematic mutation set PMID:23403841
- ATG11 (autophagy protein ATG11): null, homozygous diploid, systematic mutation set PMID:23403841
- RGM1: null, homozygous diploid, systematic mutation set PMID:23403841
- MDH1: null, homozygous diploid, systematic mutation set PMID:23403841
- CPP1: null, homozygous diploid, systematic mutation set PMID:23403841
- KGD2: null, homozygous diploid, systematic mutation set PMID:23403841
- TFS1 (Tfs1p): null, homozygous diploid, systematic mutation set PMID:23403841
- DIF1: null, homozygous diploid, systematic mutation set PMID:23403841
- YBR138C: null, homozygous diploid, systematic mutation set PMID:23403841
- DYN3 (dynein light intermediate chain): null, homozygous diploid, systematic mutation set PMID:23403841
- YMR245W: null, homozygous diploid, systematic mutation set PMID:23403841
- UBP6: null, homozygous diploid, systematic mutation set PMID:23403841
- AIM39: null, homozygous diploid, systematic mutation set PMID:23403841
- YPR014C: null, homozygous diploid, systematic mutation set PMID:23403841
- YGR127W: null, homozygous diploid, systematic mutation set PMID:23403841
- MUP1: null, homozygous diploid, systematic mutation set PMID:23403841
- YDR514C: null, homozygous diploid, systematic mutation set PMID:23403841
- MSN1: null, homozygous diploid, systematic mutation set PMID:23403841
- MLF3: null, homozygous diploid, systematic mutation set PMID:23403841
- YJR128W: null, homozygous diploid, systematic mutation set PMID:23403841
- YDR444W: null, homozygous diploid, systematic mutation set PMID:23403841
- SRF1: null, homozygous diploid, systematic mutation set PMID:23403841
- ERC1: null, homozygous diploid, systematic mutation set PMID:23403841
- MEK1: null, homozygous diploid, systematic mutation set PMID:23403841
- YLR349W: null, homozygous diploid, systematic mutation set PMID:23403841
- YDJ1: null, homozygous diploid, systematic mutation set PMID:23403841
- YJR154W: null, homozygous diploid, systematic mutation set PMID:23403841
- EFT2: null, homozygous diploid, systematic mutation set PMID:23403841
- ORM1: null, homozygous diploid, systematic mutation set PMID:23403841
- UBX2: null, homozygous diploid, systematic mutation set PMID:23403841
- PHO91: null, homozygous diploid, systematic mutation set PMID:23403841
- AFT1: null, homozygous diploid, systematic mutation set PMID:23403841
- XDJ1: null, homozygous diploid, systematic mutation set PMID:23403841
- SGT2: null, homozygous diploid, systematic mutation set PMID:23403841
- LDB16: null, homozygous diploid, systematic mutation set PMID:23403841
- FMT1: null, homozygous diploid, systematic mutation set PMID:23403841
- ZTA1: null, homozygous diploid, systematic mutation set PMID:23403841
- CHO2: null, homozygous diploid, systematic mutation set PMID:23403841
- TAH1: null, homozygous diploid, systematic mutation set PMID:23403841
- KSS1: null, homozygous diploid, systematic mutation set PMID:23403841
- KTR2: null, homozygous diploid, systematic mutation set PMID:23403841
- BRE4: null, homozygous diploid, systematic mutation set PMID:23403841
- BDF2: null, homozygous diploid, systematic mutation set PMID:23403841
- UBP7: null, homozygous diploid, systematic mutation set PMID:23403841
- RPL23A: null, homozygous diploid, systematic mutation set PMID:23403841
- AIP5: null, homozygous diploid, systematic mutation set PMID:23403841
- TVP15: null, homozygous diploid, systematic mutation set PMID:23403841
- YNL266W: null, homozygous diploid, systematic mutation set PMID:23403841
- YPT52 (Rab family GTPase YPT52): null, homozygous diploid, systematic mutation set PMID:23403841
- APN2: null, homozygous diploid, systematic mutation set PMID:23403841
- SAS3: null, homozygous diploid, systematic mutation set PMID:23403841
- YDR249C: null, homozygous diploid, systematic mutation set PMID:23403841
- FRE7: null, homozygous diploid, systematic mutation set PMID:23403841
- INP1: null, homozygous diploid, systematic mutation set PMID:23403841
- MMT1 (Mmt1p): null, homozygous diploid, systematic mutation set PMID:23403841
- YOR300W: null, homozygous diploid, systematic mutation set PMID:23403841
- VHS1: null, homozygous diploid, systematic mutation set PMID:23403841
- YNL203C: null, homozygous diploid, systematic mutation set PMID:23403841
- SCM4: null, homozygous diploid, systematic mutation set PMID:23403841
- YOR186W: null, homozygous diploid, systematic mutation set PMID:23403841
- CSH1: null, homozygous diploid, systematic mutation set PMID:23403841
- TAL1: null, homozygous diploid, systematic mutation set PMID:23403841
- RIM15: null, homozygous diploid, systematic mutation set PMID:23403841
- MET13: null, homozygous diploid, systematic mutation set PMID:23403841
- NIT3 (putative hydrolase): null, homozygous diploid, systematic mutation set PMID:23403841
- NAT4: null, homozygous diploid, systematic mutation set PMID:23403841
- PET100: null, homozygous diploid, systematic mutation set PMID:23403841
- KEL3 (Kel3p): null, homozygous diploid, systematic mutation set PMID:23403841
- MTC6: null, homozygous diploid, systematic mutation set PMID:23403841
- RSM24: null, homozygous diploid, systematic mutation set PMID:23403841
- YBR259W: null, homozygous diploid, systematic mutation set PMID:23403841
- YGR242W: null, homozygous diploid, systematic mutation set PMID:23403841
- ZAP1: null, homozygous diploid, systematic mutation set PMID:23403841
- YGR153W: null, homozygous diploid, systematic mutation set PMID:23403841
- SAE2: null, homozygous diploid, systematic mutation set PMID:23403841
- RRT16: null, homozygous diploid, systematic mutation set PMID:23403841
- INO4: null, homozygous diploid, systematic mutation set PMID:23403841
- ATO3: null, homozygous diploid, systematic mutation set PMID:23403841
- LYS20: null, homozygous diploid, systematic mutation set PMID:23403841
- MNT2 (alpha-1,3-mannosyltransferase MNT2): null, homozygous diploid, systematic mutation set PMID:23403841
- TRS85: null, homozygous diploid, systematic mutation set PMID:23403841
- RCI50: null, homozygous diploid, systematic mutation set PMID:23403841
- TPK1: null, homozygous diploid, systematic mutation set PMID:23403841
- COX17: null, homozygous diploid, systematic mutation set PMID:23403841
- HMG1: null, homozygous diploid, systematic mutation set PMID:23403841
- YJL206C: null, homozygous diploid, systematic mutation set PMID:23403841
- SCO1: null, homozygous diploid, systematic mutation set PMID:23403841
- HSM3: null, homozygous diploid, systematic mutation set PMID:23403841
- FET5: null, homozygous diploid, systematic mutation set PMID:23403841
- GRX3 (monothiol glutaredoxin GRX3): null, homozygous diploid, systematic mutation set PMID:23403841
- YEL028W: null, homozygous diploid, systematic mutation set PMID:23403841
- RTC2: null, homozygous diploid, systematic mutation set PMID:23403841
- YKR104W: null, homozygous diploid, systematic mutation set PMID:23403841
- RPS27A: null, homozygous diploid, systematic mutation set PMID:23403841
- CTT1: null, homozygous diploid, systematic mutation set PMID:23403841
- KTA1: null, homozygous diploid, systematic mutation set PMID:23403841
- MAL33 (transcription factor MAL33): null, homozygous diploid, systematic mutation set PMID:23403841
- GLC8: null, homozygous diploid, systematic mutation set PMID:23403841
- VPS38: null, homozygous diploid, systematic mutation set PMID:23403841
- IRC2: null, homozygous diploid, systematic mutation set PMID:23403841
- FCY2 (purine-cytosine permease): null, homozygous diploid, systematic mutation set PMID:23403841
- PNC1: null, homozygous diploid, systematic mutation set PMID:23403841
- AXL1: null, homozygous diploid, systematic mutation set PMID:23403841
- YKL147C: null, homozygous diploid, systematic mutation set PMID:23403841
- SFH5: null, homozygous diploid, systematic mutation set PMID:23403841
- ECM3 (putative ATPase ECM3): null, homozygous diploid, systematic mutation set PMID:23403841
- PAP2: null, homozygous diploid, systematic mutation set PMID:23403841
- SBE2: null, homozygous diploid, systematic mutation set PMID:23403841
- PPH22: null, homozygous diploid, systematic mutation set PMID:23403841
- GDE1: null, homozygous diploid, systematic mutation set PMID:23403841
- MDG1: null, homozygous diploid, systematic mutation set PMID:23403841
- AMD1: null, homozygous diploid, systematic mutation set PMID:23403841
- ULI1: null, homozygous diploid, systematic mutation set PMID:23403841
- IAT4: null, homozygous diploid, systematic mutation set PMID:23403841
- YPR126C: null, homozygous diploid, systematic mutation set PMID:23403841
- YPK2: null, homozygous diploid, systematic mutation set PMID:23403841
- BIL2 (Bil2p): null, homozygous diploid, systematic mutation set PMID:23403841
- YJR038C: null, homozygous diploid, systematic mutation set PMID:23403841
- DST1: null, homozygous diploid, systematic mutation set PMID:23403841
- YDR431W: null, homozygous diploid, systematic mutation set PMID:23403841
- PST1: null, homozygous diploid, systematic mutation set PMID:23403841
- GYP6: null, homozygous diploid, systematic mutation set PMID:23403841
- SLM4: null, homozygous diploid, systematic mutation set PMID:23403841
- FRE3: null, homozygous diploid, systematic mutation set PMID:23403841
- YBL096C: null, homozygous diploid, systematic mutation set PMID:23403841
- MRPS8: null, homozygous diploid, systematic mutation set PMID:23403841
- CTS1: null, homozygous diploid, systematic mutation set PMID:23403841
- RDS2: null, homozygous diploid, systematic mutation set PMID:23403841
- MRPL33: null, homozygous diploid, systematic mutation set PMID:23403841
- UGA2: null, homozygous diploid, systematic mutation set PMID:23403841
- ECM8: null, homozygous diploid, systematic mutation set PMID:23403841
- SUE1: null, homozygous diploid, systematic mutation set PMID:23403841
- YEL068C: null, homozygous diploid, systematic mutation set PMID:23403841
- MSA2 (Msa2p): null, homozygous diploid, systematic mutation set PMID:23403841
- PDR1: null, homozygous diploid, systematic mutation set PMID:23403841
- GRX6: null, homozygous diploid, systematic mutation set PMID:23403841
- YDL241W: null, homozygous diploid, systematic mutation set PMID:23403841
- YHR140W: null, homozygous diploid, systematic mutation set PMID:23403841
- GDH2 (glutamate dehydrogenase (NAD(+))): null, homozygous diploid, systematic mutation set PMID:23403841
- ATG36: null, homozygous diploid, systematic mutation set PMID:23403841
- BRR1: null, homozygous diploid, systematic mutation set PMID:23403841
- YIL067C: null, homozygous diploid, systematic mutation set PMID:23403841
- FMP40: null, homozygous diploid, systematic mutation set PMID:23403841
- NQM1: null, homozygous diploid, systematic mutation set PMID:23403841

Parent terms: is a resistance to chemicals: increased
